# frontotemporal dementia

Organism: Caenorhabditis elegans
Source: Alliance of Genome Resources disease annotations
Evidence codes: IEA electronic annotation; IMP mutant phenotype; ISO sequence orthology

A dementia characterized by progressive neuronal loss predominantly involving the frontal and/or temporal lobes of the brain resulting in a gradual and progressive decline in behavior or language.

Associated genes (9):
- alfa-1 (ALS/FTD Associated gene homolog): implicated, ISO (tgx53) PMID:36204657
- C01A2.4 (Charged multivesicular body protein 2b): implicated via orthology, IEA based on CHMP2B (Hsa), Chmp2b (Mmu)
- cdc-48.1 (Transitional endoplasmic reticulum ATPase homolog 1): implicated via orthology, IEA based on TER94 (Dme), Vcp (Mmu)
- cdc-48.2 (Transitional endoplasmic reticulum ATPase homolog 2): implicated via orthology, IEA based on TER94 (Dme), Vcp (Mmu)
- fust-1 (RNA-binding protein FUS): implicated via orthology, IEA based on FUS (Hsa)
- pgrn-1 (Granulins domain-containing protein): implicated, IMP (gk123284) PMID:34140407; IMP (tm985) PMID:21368173; IMP (tm985) PMID:34140407; 1 more | implicated via orthology, IEA based on GRN (Hsa)
- ptl-1 (Microtubule-associated protein): implicated, ISO (tgx30) PMID:36204657 | implicated via orthology, IEA based on tau (Dme)
- tdp-1 (Tar DNA-binding protein homolog 1): implicated via orthology, IEA based on TARDBP (Hsa), TBPH (Dme), Tardbp (Mmu)
- ubql-1 (Ubiquilin): implicated via orthology, IEA based on Ubqn (Dme)

Further genes annotated to more specific terms (34):
atf-7 ben-1 C02D5.4 F56F11.4 gldi-4 gst-44 gsto-1 gsto-2 har-1 hrpa-1 mec-12 mec-7 msi-1 nex-2 rme-2 rpt-6 sek-1 sel-12 sqst-1 sqst-2 sqst-3 sqst-4 tba-1 tba-2 tba-4
tba-5 tba-6 tba-7 tba-8 tba-9 tbb-1 tbb-2 tbb-4 vps-2

Identifier: DOID:9255
Synonyms: DDPAC; disinhibition dementia parkinsonism amyotrophy complex; Disinhibition Dementia Parkinsonism Amytrophy Complex; Familial Pick's Disease; Familial Pick Disease; FLDEM
Parent terms: is a basal ganglia disease; is a Frontotemporal Lobar Degeneration
Child terms with annotated genes: inclusion body myopathy with Paget disease of bone and frontotemporal dementia (8); frontotemporal dementia 1 (1); amyotrophic lateral sclerosis type 6 (5); amyotrophic lateral sclerosis type 15 (1); amyotrophic lateral sclerosis type 22 (9); frontotemporal dementia 2 (2); Pick's disease (10); Frontotemporal Dementia and/or Amyotrophic Lateral Sclerosis (11)
